Disease: myofibrillar myopathy 6
Species: Mus musculus
Database: Alliance of Genome Resources disease annotations
Description: A myofibrillar myopathy that is characterized by onset in the first decade of progressive generalized and proximal muscle weakness, respiratory insufficiency, cardiomyopathy, and skeletal deformities related to muscle weakness and that has material basis in heterozygous mutation in the BAG3 gene on chromosome 10q26.
Identifier: DOID:0080097
Synonyms: BAG3-related myofibrillar myopathy; MFM6
Parent terms: is a autosomal dominant disease; is a myofibrillar myopathy
Evidence codes: IEA electronic annotation

Associated genes (1):
- Bag3 (BCL2-associated athanogene 3): implicated via orthology, IEA based on BAG3 (Hsa), bag3 (Dre)
